Organism: Sus scrofa
Source: Gene Ontology annotations
Aspect: biological process
Evidence codes: IEA electronic annotation

Genes annotated directly (1):
- HLCS (holocarboxylase synthetase): involved in, IEA

GO term: response to biotin
Any process that results in a change in state or activity of a cell or an organism (in terms of movement, secretion, enzyme production, gene expression, etc.) as a result of a biotin stimulus.
Identifier: GO:0070781
Synonyms: response to Bios IIB; response to coenzyme R; response to vitamin B7; response to vitamin H
Parent terms: is a response to vitamin; is a response to nitrogen compound; is a response to oxygen-containing compound
